Organism: Mus musculus
Source: CellMarker 2.0
Tissue: Cortex
Condition: normal

Marker genes (1):
- Vtn (vitronectin): experiment (PMID 31611697)

Cell type: Pericyte, Cortex
Cell Ontology: CL:0000669
Papers: High-throughput sequencing of the transcriptome and chromatin accessibility in the same cell. Nature biotechnology 2019 (PMID 31611697)
